Organism: Homo sapiens
Source: Harmonizome dataset GO Biological Process Annotations 2015
Set type: biological process

Genes (14):
- RACGAP1 (Rac GTPase activating protein 1)
- SLC13A1 (solute carrier family 13 member 1)
- SLC13A4 (solute carrier family 13 member 4)
- SLC26A1 (solute carrier family 26 member 1)
- SLC26A10P (solute carrier family 26 member 10, pseudogene)
- SLC26A11 (solute carrier family 26 member 11)
- SLC26A2 (solute carrier family 26 member 2)
- SLC26A3 (solute carrier family 26 member 3)
- SLC26A4 (solute carrier family 26 member 4)
- SLC26A5 (solute carrier family 26 member 5)
- SLC26A6 (solute carrier family 26 member 6)
- SLC26A7 (solute carrier family 26 member 7)
- SLC26A8 (solute carrier family 26 member 8)
- SLC26A9 (solute carrier family 26 member 9)

Set: sulfate transport
The directed movement of sulfate into, out of or within a cell, or between cells, by means of some agent such as a transporter or pore. (Gene Ontology, GO_0008272)
Link: http://amigo.geneontology.org/amigo/term/GO:0008272
